Organism: Mus musculus
Source: PathWhiz, Enrichment Map gene sets
Note: members projected from human orthologs

Genes (25):
- Chrnb2 (cholinergic receptor nicotinic beta 2 subunit)
- Kcnd2 (potassium voltage-gated channel, Shal-related family, member 2)
- Grin1 (glutamate receptor, ionotropic, NMDA1 (zeta 1))
- Atp1a1 (ATPase, Na+/K+ transporting, alpha 1 polypeptide)
- Scn10a (sodium channel, voltage-gated, type X, alpha)
- Slc6a2 (solute carrier family 6 (neurotransmitter transporter, noradrenalin), member 2)
- Cacna2d2 (calcium channel, voltage-dependent, alpha 2/delta subunit 2)
- Oprm1 (opioid receptor, mu 1)
- Atp1a3 (ATPase, Na+/K+ transporting, alpha 3 polypeptide)
- Drd1 (dopamine receptor D1)
- Atp1b1 (ATPase, Na+/K+ transporting, beta 1 polypeptide)
- Scn1b (sodium channel, voltage-gated, type I, beta)
- Atp1a2 (ATPase, Na+/K+ transporting, alpha 2 polypeptide)
- Slc6a4 (solute carrier family 6 (neurotransmitter transporter, serotonin), member 4)
- Atp1b3 (ATPase, Na+/K+ transporting, beta 3 polypeptide)
- Slc6a3 (solute carrier family 6 (neurotransmitter transporter, dopamine), member 3)
- Pomc (pro-opiomelanocortin-alpha)
- Adra1a (adrenergic receptor, alpha 1a)
- Cacnb1 (calcium channel, voltage-dependent, beta 1 subunit)
- Pcsk2 (proprotein convertase subtilisin/kexin type 2)
- Chrna4 (cholinergic receptor, nicotinic, alpha polypeptide 4)
- Grin2a (glutamate receptor, ionotropic, NMDA2A (epsilon 1))
- Cacna1a (calcium channel, voltage-dependent, P/Q type, alpha 1A subunit)
- Htr1a (5-hydroxytryptamine (serotonin) receptor 1A)
- Atp1b2 (ATPase, Na+/K+ transporting, beta 2 polypeptide)

Pathway: Proparacaine Action Pathway
Identifier: PW000409
